# NEMTABRUTINIB

Organism: Homo sapiens
Source: DGIdb

Targets (6):
- FLT3 (fms related receptor tyrosine kinase 3): JAX-CKB
- BTK (Bruton tyrosine kinase): inhibitor; GuideToPharmacology, TTD
- YES1 (YES proto-oncogene 1, Src family tyrosine kinase): inhibitor; GuideToPharmacology
- TEC (tec protein tyrosine kinase): inhibitor; GuideToPharmacology
- BMX (BMX non-receptor tyrosine kinase): inhibitor; GuideToPharmacology
- BLK (BLK proto-oncogene, Src family tyrosine kinase): inhibitor; GuideToPharmacology
